GO term: integrin alphaM-beta2 complex
Species: Homo sapiens
Database: Gene Ontology annotations
Description: An integrin complex that comprises one alphaM subunit and one beta2 subunit.
Identifier: GO:0034688
Synonyms: alphaM-beta2 integrin complex
Parent terms: is a integrin complex
Aspect: cellular component
Evidence codes: IBA biological aspect of ancestor; IDA direct assay; IEA electronic annotation; IPI physical interaction; ISS sequence or structural similarity

Genes annotated directly (2):
- ITGAM (integrin subunit alpha M): part of, IPI PMID:18083624; IDA PMID:1980124; ISS; IBA
- ITGB2 (integrin subunit beta 2): part of, IPI PMID:18083624; IDA PMID:1980124; ISS; IEA
